Gene list: Nervous System, Organic Arsenic Poisoning
Species: Homo sapiens
Database: Harmonizome dataset DisGeNET Gene-Disease Associations
Link: https://www.disgenet.org/browser/0/1/0/C0274862
Set type: disease
Association: gene-disease associations curated from genetic association studies
Measurement: genetic association by data aggregation from genome-wide association and other genetic association studies

Genes (61):
- PNP (purine nucleoside phosphorylase)
- INPP5A (inositol polyphosphate-5-phosphatase A)
- MT1A (metallothionein 1A)
- GADD45B (growth arrest and DNA damage inducible beta)
- MTHFR (methylenetetrahydrofolate reductase)
- TNFAIP6 (TNF alpha induced protein 6)
- ID2 (inhibitor of DNA binding 2)
- PTX3 (pentraxin 3)
- NR4A2 (nuclear receptor subfamily 4 group A member 2)
- USP13 (ubiquitin specific peptidase 13)
- TNF (tumor necrosis factor)
- CXCL3 (C-X-C motif chemokine ligand 3)
- ZNF331 (zinc finger protein 331)
- TNIK (TRAF2 and NCK interacting kinase)
- PIAS1 (protein inhibitor of activated STAT 1)
- ERCC4 (ERCC excision repair 4, endonuclease catalytic subunit)
- UBE2E1 (ubiquitin conjugating enzyme E2 E1)
- ATXN7 (ataxin 7)
- PDE4B (phosphodiesterase 4B)
- CRP (C-reactive protein)
- SRP68 (signal recognition particle 68)
- AS3MT (arsenite methyltransferase)
- ERCC3 (ERCC excision repair 3, TFIIH core complex helicase subunit)
- AKAP9 (A-kinase anchoring protein 9)
- PELI1 (pellino E3 ubiquitin protein ligase 1)
- CCL20 (C-C motif chemokine ligand 20)
- TRA2A (transformer 2 alpha homolog)
- SKIL (SKI like proto-oncogene)
- CCL3L3 (C-C motif chemokine ligand 3 like 3)
- NDUFB8 (NADH:ubiquinone oxidoreductase subunit B8)
- ERCC1 (ERCC excision repair 1, endonuclease non-catalytic subunit)
- ZNF267 (zinc finger protein 267)
- USO1 (USO1 vesicle transport factor)
- GOLGA4 (golgin A4)
- ZFAND6 (zinc finger AN1-type containing 6)
- IL1A (interleukin 1 alpha)
- HSPA1B (heat shock protein family A (Hsp70) member 1B)
- SFPQ (splicing factor proline and glutamine rich)
- TRAPPC10 (trafficking protein particle complex subunit 10)
- SSBP1 (single stranded DNA binding protein 1)
- RGS1 (regulator of G protein signaling 1)
- N4BP2L2 (NEDD4 binding protein 2 like 2)
- PFKFB3 (6-phosphofructo-2-kinase/fructose-2,6-biphosphatase 3)
- IER3 (immediate early response 3)
- CD44 (CD44 molecule (IN blood group))
- RUFY3 (RUN and FYVE domain containing 3)
- SOX18 (SRY-box transcription factor 18)
- CXCL2 (C-X-C motif chemokine ligand 2)
- CCRL2 (C-C motif chemokine receptor like 2)
- IL1RN (interleukin 1 receptor antagonist)
- CCL4 (C-C motif chemokine ligand 4)
- IL1B (interleukin 1 beta)
- MINPP1 (multiple inositol-polyphosphate phosphatase 1)
- KCNJ2 (potassium inwardly rectifying channel subfamily J member 2)
- CD83 (CD83 molecule)
- AQP9 (aquaporin 9)
- RFX3 (regulatory factor X3)
- SOD2 (superoxide dismutase 2)
- KRT10 (keratin 10)
- TP53 (tumor protein p53)
- TAF1D (TATA-box binding protein associated factor, RNA polymerase I subunit D)
